GO term: face morphogenesis
Species: Canis lupus familiaris
Database: Gene Ontology annotations
Description: The process in which the anatomical structures of the face are generated and organized. The face is the ventral division of the head.
Identifier: GO:0060325
Parent terms: is a anatomical structure morphogenesis; part of head morphogenesis; part of face development
Aspect: biological process
Evidence codes: IBA biological aspect of ancestor; IEA electronic annotation

Genes annotated directly (1):
- CRISPLD2 (cysteine rich secretory protein LCCL domain containing 2): involved in, IBA; IEA

Genes annotated directly: involved in, IEA (9):
TGFB3, PRICKLE1, CRISPLD1, TGFB2, TGFB1, STRA6, EP300, NIPBL, MSX1
